Organism: Homo sapiens
Source: miEAA, NPInter mature

microRNAs (8):
hsa-miR-199a-3p, hsa-miR-21-3p, hsa-miR-2355-5p, hsa-miR-3133, hsa-miR-3065-3p, hsa-miR-199b-3p, hsa-miR-505-3p, hsa-miR-1237-3p

microRNA set: RNF112
